Relations of Homo sapiens MED8 in curated interaction databases, through Pathway Commons

MED8 interacts with ACAD11 (BioGRID) [PMID 24981860]; ACAD8 (HPRD) [PMID 10235267]; APOA2 (BioGRID) [PMID 24981860]; APP (BioGRID) [PMID 21832049]; AR (IntAct/BioGRID) [PMID 33640491]; ARRB2 (IntAct/BioGRID/HPRD) [PMID 16169070]; ATG16L1 (BioGRID) [PMID 30196744]; BIRC5 (IntAct/BioGRID) [PMID 28514442, 33961781]; BRD4 (BioGRID) [PMID 32416067]; CCL3 (BioGRID) [PMID 33961781]; CCNC (IntAct/BioGRID/HPRD) [PMID 12584197, 15175163, 24981860, 26186194, 28514442, 33961781]; CCNH (IntAct) [PMID 33707221]; CDK11B (HPRD) [PMID 15175163]; CDK19 (IntAct/BioGRID) [PMID 15175163, 23602568, 24981860, 26186194, 26344197, 28514442 and 2 more]; CDK7 (IntAct) [PMID 33707221]; CDK8 (IntAct/BioGRID/HPRD) [PMID 12584197, 15175163, 23602568, 24981860, 26186194, 26344197 and 5 more]; CPSF1 (BioGRID) [PMID 22939629]; CTDP1 (BioGRID) [PMID 16239144]; CUL2 (BioGRID/HPRD) [PMID 12149480]; DISC1 (IntAct) [PMID 31413325]; ELOB (IntAct/BioGRID/HPRD) [PMID 12149480]; ELOC (IntAct/BioGRID/HPRD) [PMID 12149480]; EPAS1 (BioGRID) [PMID 23275444]; ERCC2 (IntAct) [PMID 33707221]; ERCC3 (IntAct) [PMID 33707221].
MED8 interacts with ESR1 (IntAct/BioGRID) [PMID 31527615]; EWSR1 (BioGRID) [PMID 24999758]; FBXL19 (BioGRID) [PMID 33961781]; FBXW7 (BioGRID) [PMID 23322298, 25720964]; FOS (IntAct/BioGRID) [PMID 35140242]; GAPDH (IntAct/BioGRID) [PMID 26496610]; GTF2A1 (IntAct) [PMID 33707221]; GTF2A2 (IntAct) [PMID 33707221]; GTF2B (IntAct) [PMID 33707221]; GTF2E1 (IntAct) [PMID 33707221]; GTF2E2 (IntAct) [PMID 33707221]; GTF2F1 (IntAct) [PMID 33707221]; GTF2F2 (IntAct) [PMID 33707221]; GTF2H1 (IntAct) [PMID 33707221]; GTF2H2 (IntAct) [PMID 33707221]; GTF2H3 (IntAct) [PMID 33707221]; GTF2H4 (IntAct) [PMID 33707221]; GTF2H5 (IntAct) [PMID 33707221]; H1-4 (BioGRID) [PMID 22939629]; HNF4A (IntAct/BioGRID) [PMID 35140242]; HSPB3 (IntAct/BioGRID/HPRD) [PMID 16169070]; HUWE1 (HPRD) [PMID 14576168]; KRT40 (IntAct/BioGRID) [PMID 25416956]; LMO2 (BioGRID) [PMID 33961781]; MED1 (IntAct/BioGRID/HPRD) [PMID 10235267, 12584197, 15175163, 15989967, 20133760, 22939629 and 6 more].
MED8 interacts with MED10 (IntAct/BioGRID) [PMID 12149480, 12584197, 14576168, 14638676, 15175163, 15989967 and 6 more]; MED11 (IntAct/BioGRID/HPRD) [PMID 12584197, 15175163, 22939629, 24882805, 24981860, 26344197 and 3 more]; MED12 (IntAct/BioGRID/HPRD) [PMID 10235267, 12584197, 15175163, 20133760, 22939629, 24981860 and 4 more]; MED12L (BioGRID) [PMID 24981860]; MED13 (IntAct/BioGRID/HPRD) [PMID 10235267, 15175163, 24981860, 26344197, 29568061]; MED13L (IntAct/BioGRID) [PMID 15175163, 24981860]; MED14 (IntAct/BioGRID/HPRD) [PMID 10235267, 15175163, 22939629, 24882805, 24981860, 26344197 and 2 more]; MED15 (IntAct/BioGRID/HPRD) [PMID 10235267, 15175163, 24882805, 24981860, 26344197, 33707221]; MED16 (IntAct/BioGRID/HPRD) [PMID 15175163, 22939629, 24882805, 24981860, 26344197, 33707221 and 1 more]; MED17 (IntAct/BioGRID/HPRD) [PMID 14576168, 15175163, 24882805, 24981860, 26344197, 33707221 and 2 more]; MED18 (IntAct/BioGRID/HPRD) [PMID 15175163, 20133760, 22939629, 24882805, 24981860, 26344197 and 4 more]; MED19 (IntAct/BioGRID/HPRD) [PMID 12584197, 14576168, 14638676, 15175163, 21729782, 24882805 and 7 more]; MED20 (IntAct/BioGRID/HPRD) [PMID 12584197, 15175163, 24882805, 24981860, 25281560, 26344197 and 3 more]; MED21 (IntAct/BioGRID/HPRD) [PMID 15175163, 22939629, 24882805, 24981860, 28514442, 33707221 and 2 more]; MED22 (IntAct/BioGRID/HPRD) [PMID 12584197, 15175163, 24882805, 24981860, 33707221, 33961781 and 1 more]; MED23 (IntAct/BioGRID/HPRD) [PMID 10235267, 15175163, 24882805, 25281560, 33707221, 33961781 and 1 more]; MED24 (IntAct/BioGRID/HPRD) [PMID 15175163, 22939629, 24882805, 24981860, 26344197, 33707221 and 2 more]; MED25 (IntAct/HPRD) [PMID 10235267, 14638676, 15175163, 24882805, 33707221]; MED26 (IntAct/BioGRID/HPRD) [PMID 15175163, 21729782, 24882805, 24981860]; MED27 (IntAct/BioGRID/HPRD) [PMID 12584197, 15175163, 24882805, 24981860, 26344197, 33707221 and 1 more]; MED28 (IntAct/BioGRID/HPRD) [PMID 12584197, 15175163, 20133760, 24882805, 24981860, 33707221 and 2 more]; MED29 (IntAct/BioGRID/HPRD) [PMID 14576168, 14638676, 15175163, 22939629, 24882805, 24981860 and 4 more]; MED30 (IntAct/BioGRID/HPRD) [PMID 12584197, 15175163, 24882805, 24981860, 33707221, 35271311]; MED31 (IntAct/BioGRID/HPRD) [PMID 12149480, 15175163, 24882805, 24981860, 33707221, 35271311]; MED4 (IntAct/BioGRID/HPRD) [PMID 15175163, 22939629, 24882805, 24981860, 25281560, 26344197 and 3 more].
MED8 interacts with MED6 (IntAct/BioGRID/HPRD) [PMID 10235267, 12584197, 14576168, 15175163, 24882805, 24981860 and 3 more]; MED7 (IntAct/BioGRID/HPRD) [PMID 12584197, 15175163, 24882805, 24981860, 26186194, 28514442 and 3 more]; MED9 (IntAct/BioGRID/HPRD) [PMID 14638676, 15175163, 24882805, 24981860, 27684187, 33707221 and 1 more]; MICU1 (HPRD) [PMID 10235267]; MNAT1 (IntAct) [PMID 33707221]; MOV10 (BioGRID) [PMID 22658674]; MYC (IntAct/BioGRID) [PMID 35140242]; MYOD1 (IntAct/BioGRID) [PMID 35140242]; MYZAP (BioGRID) [PMID 24981860]; NR3C1 (BioGRID) [PMID 31182584]; NUDCD1 (IntAct) [PMID 29021621]; NXF1 (BioGRID) [PMID 22658674]; PEX14 (IntAct/BioGRID/HPRD) [PMID 16169070]; PHYHIP (IntAct/BioGRID/HPRD) [PMID 16169070]; PML (BioGRID) [PMID 34795231]; PNMA1 (IntAct/BioGRID) [PMID 25416956]; POLR2A (IntAct/BioGRID) [PMID 24981860, 33707221, 35271311]; POLR2B (IntAct/BioGRID) [PMID 24981860, 33707221, 35271311]; POLR2C (IntAct/BioGRID) [PMID 24981860, 33707221, 35271311]; POLR2D (IntAct/BioGRID) [PMID 24981860, 33707221, 35271311]; POLR2E (IntAct/BioGRID) [PMID 24981860, 33707221]; POLR2F (IntAct/BioGRID) [PMID 24981860, 33707221]; POLR2G (IntAct/BioGRID) [PMID 24981860, 33707221]; POLR2H (IntAct/BioGRID) [PMID 24981860, 33707221]; POLR2I (IntAct/BioGRID) [PMID 24981860, 33707221].
MED8 interacts with POLR2J (IntAct/BioGRID) [PMID 24981860, 33707221]; POLR2K (IntAct/BioGRID) [PMID 24981860, 33707221]; POLR2L (IntAct/BioGRID) [PMID 24981860, 33707221]; POLR2M (IntAct/BioGRID) [PMID 24981860]; PRKAR1B (IntAct/BioGRID) [PMID 32296183]; PTBP3 (IntAct) [PMID 22575643]; RBX1 (IntAct/BioGRID/HPRD) [PMID 12149480]; RECQL5 (BioGRID) [PMID 24981860]; RPAP2 (BioGRID) [PMID 24981860]; RPRD2 (BioGRID) [PMID 24981860]; SCAF4 (BioGRID) [PMID 24981860]; SNTA1 (IntAct/HPRD) [PMID 16169070]; STN1 (BioGRID) [PMID 20133760]; TACC2 (HPRD) [PMID 15175163]; TADA2A (BioGRID) [PMID 20508642]; TBP (IntAct) [PMID 33707221]; TBXT (IntAct/BioGRID) [PMID 35140242]; TCL1B (IntAct/BioGRID) [PMID 26186194, 28514442, 33961781]; THOC7 (BioGRID/HPRD) [PMID 12584197]; THRA (IntAct/HPRD) [PMID 14576168]; TNIP2 (BioGRID) [PMID 27609421]; TP53BP1 (IntAct/BioGRID) [PMID 29656893]; TRIP4 (BioGRID) [PMID 20133760]; UBALD1 (IntAct/HPRD) [PMID 16169070]; ZC3H13 (BioGRID) [PMID 20133760].
MED8 interacts with ZCCHC10 (BioGRID) [PMID 33961781].
MED8 is in a complex with ACAD8 (CORUM) [PMID 10235267]; CCNC (CORUM) [PMID 15175163]; CDK19 (CORUM) [PMID 15175163]; CDK8 (CORUM) [PMID 15175163]; MED1 (IntAct/CORUM) [PMID 10235267, 14576168, 14638676, 14681455, 15175163, 35725906]; MED10 (IntAct/CORUM) [PMID 14576168, 14681455, 15175163, 35725906]; MED11 (IntAct/CORUM) [PMID 14576168, 14638676, 14681455, 15175163, 35725906]; MED12 (CORUM) [PMID 10235267, 15175163]; MED13 (CORUM) [PMID 10235267, 14576168, 15175163]; MED13L (CORUM) [PMID 14576168, 15175163]; MED14 (IntAct/CORUM) [PMID 10235267, 14576168, 14681455, 15175163, 35725906]; MED15 (IntAct/CORUM) [PMID 10235267, 14576168, 14681455, 15175163, 35725906]; MED16 (IntAct/CORUM) [PMID 14576168, 14681455, 15175163, 35725906]; MED17 (IntAct/CORUM) [PMID 10235267, 14576168, 14638676, 14681455, 15175163, 35725906]; MED18 (IntAct/CORUM) [PMID 14576168, 14638676, 14681455, 15175163, 35725906]; MED19 (IntAct/CORUM) [PMID 14576168, 14638676, 14681455, 15175163, 35725906]; MED20 (IntAct/CORUM) [PMID 14576168, 14681455, 15175163, 35725906]; MED21 (IntAct/CORUM) [PMID 14576168, 14681455, 15175163, 35725906]; MED22 (IntAct/CORUM) [PMID 14576168, 14638676, 14681455, 15175163, 35725906]; MED23 (IntAct/CORUM) [PMID 10235267, 14576168, 14681455, 15175163, 35725906]; MED24 (IntAct/CORUM) [PMID 10235267, 14576168, 14681455, 15175163, 35725906]; MED25 (IntAct/CORUM) [PMID 10235267, 14576168, 14638676, 14681455, 15175163, 35725906]; MED26 (IntAct/CORUM) [PMID 10235267, 14576168, 14681455, 15175163, 35725906]; MED27 (IntAct/CORUM) [PMID 14576168, 14681455, 15175163, 35725906]; MED28 (IntAct/CORUM) [PMID 14681455, 15175163, 35725906].
MED8 is in a complex with MED29 (IntAct/CORUM) [PMID 14576168, 14638676, 14681455, 15175163, 35725906]; MED30 (IntAct/CORUM) [PMID 14576168, 14681455, 15175163, 35725906]; MED31 (IntAct/CORUM) [PMID 14576168, 14681455, 15175163, 35725906]; MED4 (IntAct/CORUM) [PMID 10235267, 14576168, 14638676, 14681455, 15175163, 35725906]; MED6 (IntAct/CORUM) [PMID 10235267, 14576168, 14681455, 15175163, 35725906]; MED7 (IntAct/CORUM) [PMID 10235267, 14576168, 14681455, 15175163, 35725906]; MED9 (IntAct/CORUM) [PMID 14681455, 15175163, 35725906]; OPA1 (CORUM) [PMID 14576168].